GOBP_EMBRYONIC_SKELETAL_JOINT_MORPHOGENESIS
Homo sapiens, MSigDB 2026.2.Hs, GO biological process

embryonic skeletal joint morphogenesis

Exact source: GO:0060272

Members (8):
CTNNB1 COL2A1 NOG OSR2 HOXC11 HOXA11 HOXD11 OSR1
